Disease: Experimental Liver Cirrhosis (part 1 of 2)
Species: Rattus norvegicus
Database: Rat Genome Database disease ontology annotations
Description: Experimentally induced chronic injuries to the parenchymal cells in the liver to achieve a model for LIVER CIRRHOSIS.
Identifier: DOID:9001573
Synonyms: Experimental Hepatic Cirrhosis; Experimental Hepatic Fibrosis; Experimental Liver Cirrhoses
Parent terms: is a liver cirrhosis
Evidence codes: EXP inferred from experiment; IDA direct assay; IEP expression pattern; IMP mutant phenotype; ISO sequence orthology

Genes annotated directly (916):
- A2m: ISO from CTD PMID:25380136
- Aadac: ISO from CTD PMID:25380136
- Aadat (aminoadipate aminotransferase): ISO from CTD PMID:25380136
- Abat: ISO from CTD PMID:25380136
- Abcb1a: ISO from CTD PMID:16182555; ISO from CTD PMID:17072980
- Abcc2: ISO from CTD PMID:25380136
- Abcc5 (ATP binding cassette subfamily C member 5): ISO from CTD PMID:25380136
- Abcg1: ISO from CTD PMID:25380136
- Abcg5: ISO from CTD PMID:25380136
- Abcg8: ISO from CTD PMID:25380136
- Ablim3: ISO from CTD PMID:25380136
- Acat1: ISO from CTD PMID:25380136
- Acbd4: ISO from CTD PMID:25380136
- Ace: IEP PMID:23663763; IEP PMID:8445218 | severity, IEP PMID:19424597; IEP PMID:24035938
- Ace2: IEP PMID:16166274; IEP PMID:19793108
- Ache (acetylcholinesterase): ISO from CTD PMID:16496349
- Ackr3: ISO from CTD PMID:25380136
- Acot9: ISO from CTD PMID:25380136
- Acox2: ISO from CTD PMID:25380136
- Acp5: ISO from CTD PMID:25380136
- Acsl1: ISO from CTD PMID:25380136
- Acta2: IEP PMID:29323718; ISO from CTD PMID:26435214
- Actn1: ISO from CTD PMID:25380136
- Acvr2a: IEP PMID:12706302
- Ada: ISO from CTD PMID:25380136
- Adam17: ISO from CTD PMID:25380136
- Add3 (adducin 3): ISO from CTD PMID:25380136
- Adgre1: ISO from CTD PMID:25380136
- Adh1c: ISO from CTD PMID:25380136
- Adh4 (alcohol dehydrogenase 4 (class II), pi polypeptide): ISO from CTD PMID:17072980
- Adhfe1: ISO from CTD PMID:25380136
- Adipoq: ISO from CTD PMID:14724832
- Adipor2: severity, ISO PMID:29237572
- Adm: IEP PMID:16713642; ISO from CTD PMID:15370692
- Adora2a: ISO from CTD PMID:16783407
- Adora3: ISO from CTD PMID:25380136
- Adra1b (adrenoceptor alpha 1B): ISO from CTD PMID:25380136
- Adrb1: IEP PMID:19785950
- Adrb2: IEP PMID:19785950
- Adrb3: IEP PMID:19785950
- Aen: ISO from CTD PMID:25380136
- Afm: ISO from CTD PMID:25380136
- Afp: ISO from CTD PMID:17072980 | treatment, IEP PMID:30346985
- Ager: treatment, IMP PMID:26522143
- Agfg1: ISO from CTD PMID:25380136
- Agl: ISO from CTD PMID:25380136
- Agt: ISO from CTD PMID:12667390
- Agtr1a: ISO from CTD PMID:12890498 | treatment, ISO PMID:24619965
- Ahnak: ISO from CTD PMID:25380136
- Aida: ISO from CTD PMID:25380136
- Aif1: ISO from CTD PMID:25380136
- Akr1b1: ISO from CTD PMID:25380136
- Akr1c1: ISO from CTD PMID:25380136
- Akr1c3: ISO from CTD PMID:25380136
- Akr1c3l1: EXP from CTD PMID:17072980
- Akt1: ISO PMID:31671832
- Aktip: ISO from CTD PMID:25380136
- Alb: ISO from CTD PMID:16642209 | treatment, IEP PMID:30346985
- Aldh1a1: ISO from CTD PMID:17072980
- Aldh1b1: ISO from CTD PMID:15650968
- Aldh1l1: ISO from CTD PMID:15650968
- Aldh1l2: ISO from CTD PMID:25380136
- Aldh2: ISO from CTD PMID:15650968
- Amacr: ISO from CTD PMID:17072980
- Angpt1: disease progression, IEP PMID:17935226
- Angpt2: IEP PMID:18978178
- Angptl3: ISO from CTD PMID:25380136
- Ano6 (anoctamin 6): ISO from CTD PMID:25380136
- Anp32a: treatment, ISO PMID:19054144
- Anxa1 (annexin A1): IEP PMID:8755646; ISO from CTD PMID:25380136
- Anxa2: ISO from CTD PMID:25380136
- Anxa3 (annexin A3): ISO from CTD PMID:25380136
- Anxa4: ISO from CTD PMID:25380136
- Anxa5: ISO from CTD PMID:25380136
- Ap1s2: ISO from CTD PMID:25380136
- Ap3s1: ISO from CTD PMID:25380136
- Apaf1: ISO from CTD PMID:25380136
- Apbb1ip: ISO from CTD PMID:25380136
- Apmap: ISO from CTD PMID:25380136
- Apoa1: IDA PMID:2123716
- Apoa4: ISO from CTD PMID:25380136
- Apobec1 (apolipoprotein B mRNA editing enzyme catalytic subunit 1): ISO from CTD PMID:25380136
- Apol9a: ISO from CTD PMID:25380136
- App: ISO from CTD PMID:25380136
- Appl1: ISO from CTD PMID:25380136
- Aqp7: ISO from CTD PMID:17072980
- Arg1: IEP PMID:11931836
- Arg2: IEP PMID:11931836
- Arhgap30: ISO from CTD PMID:25380136
- Arhgap9 (Rho GTPase activating protein 9): ISO from CTD PMID:25380136
- Arhgdib: ISO from CTD PMID:25380136
- Arl11: ISO from CTD PMID:25380136
- Arl8a: ISO from CTD PMID:25380136
- Armcx1: ISO from CTD PMID:25380136
- Arpc1b: ISO from CTD PMID:25380136
- Arrb2: IEP PMID:17256744; ISO from CTD PMID:25380136
- Asah1: ISO from CTD PMID:25380136
- Asns: ISO from CTD PMID:25380136
- Aspn: ISO from CTD PMID:25380136
- Ass1: IEP PMID:19914391
- Atf3: ISO from CTD PMID:25380136
- Atp10d: ISO from CTD PMID:25380136
- Atp6v1d: ISO from CTD PMID:25380136
- Atrn: ISO from CTD PMID:25380136
- Axl: ISO from CTD PMID:25380136
- B2m: IEP PMID:18777138
- B4galt5: ISO from CTD PMID:25380136
- B9d1: ISO from CTD PMID:25380136
- Bak1: IEP PMID:11232245
- Bbox1: ISO from CTD PMID:25380136
- Bcl2: IEP PMID:17938867 | treatment, IDA PMID:24218972
- Bcr: ISO from CTD PMID:25380136
- Bdh1: ISO from CTD PMID:17072980
- Bgn: ISO from CTD PMID:25380136
- Bicd2: ISO from CTD PMID:25380136
- Birc3: ISO from CTD PMID:25380136
- Birc5: IEP PMID:17938867
- Bkgd: ISO from CTD PMID:25380136
- Bloc1s2: ISO from CTD PMID:25380136
- Blvra (biliverdin reductase A): ISO from CTD PMID:25380136
- Bmf: ISO from CTD PMID:25380136
- Bmp4: IEP PMID:16447265
- Bmp7: ISO from CTD PMID:17127702
- C11h3orf70: EXP from CTD PMID:25380136
- C13h1orf21: EXP from CTD PMID:25380136
- C1qa: ISO from CTD PMID:25380136
- C1qb (complement C1q B chain): ISO from CTD PMID:25380136
- C1qc: ISO from CTD PMID:25380136
- C5ar1: ISO from CTD PMID:25380136 | treatment, ISO PMID:15995705
- C5h1orf210: EXP from CTD PMID:25380136
- C7: ISO from CTD PMID:25380136
- C8g: ISO from CTD PMID:25380136
- Ca3: ISO from CTD PMID:17072980
- Camk2d (calcium/calmodulin-dependent protein kinase II delta): ISO from CTD PMID:25380136
- Capg: ISO from CTD PMID:25380136
- Casp1: ISO from CTD PMID:25380136
- Casp12: IEP PMID:16092975; ISO from CTD PMID:25380136
- Casp4: ISO from CTD PMID:25380136
- Casp7 (caspase 7): ISO from CTD PMID:25380136
- Cav1: ISO from CTD PMID:25380136
- Ccdc126: ISO from CTD PMID:25380136
- Ccl2: IEP PMID:19144177; ISO from CTD PMID:15492853 | treatment, IEP PMID:28437891; ISO PMID:15492853
- Ccl5: ISO PMID:20978355; ISO from CTD PMID:25380136 | disease progression, ISO PMID:25617348 | severity, ISO PMID:20978355 | treatment, ISO PMID:22574195
- Ccl6: ISO from CTD PMID:25380136
- Ccl7: IEP PMID:17719030
- Ccn2: IEP PMID:19856102; ISO from CTD PMID:25380136
- Ccn4: IEP PMID:24600972
- Ccna2: ISO from CTD PMID:25380136
- Ccnb2 (cyclin B2): ISO from CTD PMID:25380136
- Ccng1: ISO from CTD PMID:25380136
- Ccr5: ISO PMID:19603542 | treatment, ISO PMID:19603542
- Cd163 (CD163 molecule): ISO from CTD PMID:25380136
- Cd200r1: ISO from CTD PMID:25380136
- Cd24: ISO from CTD PMID:25380136
- Cd276: ISO from CTD PMID:25380136
- Cd36: ISO from CTD PMID:25380136
- Cd38: IEP PMID:16343077; ISO from CTD PMID:25380136
- Cd48: ISO from CTD PMID:25380136
- Cd53: ISO from CTD PMID:25380136
- Cd5l: ISO from CTD PMID:25380136
- Cd63: ISO from CTD PMID:25380136
- Cd68: ISO from CTD PMID:25380136
- Cd7 (Cd7 molecule): ISO from CTD PMID:25380136
- Cd74: ISO from CTD PMID:25380136
- Cd83: ISO from CTD PMID:25380136
- Cd86: ISO from CTD PMID:25380136
- Cdc42se1: ISO from CTD PMID:25380136
- Cdh1: IEP PMID:29323718
- Cdh5 (cadherin 5): ISO from CTD PMID:25380136
- Cdk1: ISO from CTD PMID:25380136
- Cdk2: IEP PMID:16534847
- Cdk4: IEP PMID:16534847
- Cdkn1a: ISO from CTD PMID:25380136
- Cdkn3: ISO from CTD PMID:25380136
- Cdo1: ISO from CTD PMID:17072980
- Cebpd: ISO from CTD PMID:25380136
- Cela1: ISO from CTD PMID:17072980
- Celf2: ISO from CTD PMID:25380136
- Cemip2: ISO from CTD PMID:25380136
- Cerk: ISO from CTD PMID:25380136
- Ces2h: ISO from CTD PMID:17072980
- Ces3a: ISO from CTD PMID:17072980
- Cfd: ISO from CTD PMID:25380136
- Cfp: ISO from CTD PMID:25380136
- Chsy1: ISO from CTD PMID:25380136
- Cidea: ISO from CTD PMID:25380136
- Cklf: ISO from CTD PMID:25380136
- Clec4a1: ISO from CTD PMID:25380136
- Clec4a3 (C-type lectin domain family 4, member A3): ISO from CTD PMID:25380136
- Clec4f: ISO from CTD PMID:25380136
- Clic1: ISO from CTD PMID:25380136
- Clic2: ISO from CTD PMID:25380136
- Clp1: ISO from CTD PMID:25380136
- Cmtm3: ISO from CTD PMID:25380136
- Cndp1 (carnosine dipeptidase 1): ISO from CTD PMID:25380136
- Cnp: ISO from CTD PMID:25380136
- Cnpy4: ISO from CTD PMID:25380136
- Cnr1: ISO from CTD PMID:17043671
- Col12a1: ISO from CTD PMID:25380136
- Col1a1: IEP PMID:16009107; IEP PMID:23958495; IMP PMID:20818932; 1 more | treatment, IDA PMID:22706148; IEP PMID:30346985
- Col1a2: IEP PMID:7512265; ISO from CTD PMID:25380136
- Col3a1: ISO from CTD PMID:11788567
- Col4a1: ISO from CTD PMID:25380136
- Col4a2: ISO from CTD PMID:25380136
- Col5a1: ISO from CTD PMID:25380136
- Col5a2: ISO from CTD PMID:25380136
- Col6a1: ISO from CTD PMID:25380136
- Col6a2: IEP PMID:7791542; ISO from CTD PMID:25380136
- Colec12 (collectin sub-family member 12): ISO from CTD PMID:25380136
- Coq10a: ISO from CTD PMID:25380136
- Cotl1: ISO from CTD PMID:25380136
- Cpq: ISO from CTD PMID:25380136
- Cps1 (carbamoyl-phosphate synthase 1): IEP PMID:17539997; ISO from CTD PMID:15650968
- Creb1: IMP PMID:27279449
- Crot: ISO from CTD PMID:25380136
- Crp: IEP PMID:21806828
- Crtap: ISO from CTD PMID:25380136
- Cry1 (cryptochrome circadian regulator 1): ISO from CTD PMID:25380136
- Cryab: ISO from CTD PMID:25380136
- Csad: ISO from CTD PMID:17072980
- Csf1r: ISO from CTD PMID:25380136
- Csf3: ISO from CTD PMID:15661404
- Csgalnact1: ISO from CTD PMID:25380136
- Ctse: ISO from CTD PMID:25380136
- Ctss: ISO from CTD PMID:25380136
- Ctsz: ISO from CTD PMID:25380136
- Cttnbp2nl: ISO from CTD PMID:25380136
- Cxadr: ISO from CTD PMID:25380136
- Cxcl1: ISO from CTD PMID:25380136
- Cxcl10: ISO from CTD PMID:25380136
- Cxcl12: ISO from CTD PMID:25380136
- Cxcl13: ISO from CTD PMID:25380136
- Cxcl16: ISO from CTD PMID:25380136
- Cxcl3: ISO from CTD PMID:25380136
- Cxcl9: ISO from CTD PMID:25380136
- Cyba: ISO from CTD PMID:25380136
- Cybb (cytochrome b-245 beta chain): ISO from CTD PMID:25380136
- Cygb: ISO from CTD PMID:16581302
- Cyp17a1: ISO from CTD PMID:17072980
- Cyp1a2: ISO from CTD PMID:17072980
- Cyp26a1: ISO from CTD PMID:25380136
- Cyp2a2: EXP from CTD PMID:25380136
- Cyp2c11: EXP from CTD PMID:25380136
- Cyp2d4: EXP from CTD PMID:25380136
- Cyp2t1: EXP from CTD PMID:25380136
- Cyp3a9: EXP from CTD PMID:25380136; ISO from CTD PMID:17072980
- Cyp7a1: treatment, IMP PMID:15521018
- Cyria: ISO from CTD PMID:25380136
- Cyrib: ISO from CTD PMID:25380136
- Cystm1 (cysteine-rich transmembrane module containing 1): ISO from CTD PMID:25380136
- Dag1: IEP PMID:12177244
- Dao: ISO from CTD PMID:25380136
- Dbh: IEP PMID:18457899
- Dbndd2: ISO from CTD PMID:25380136
- Dcxr: ISO from CTD PMID:25380136
- Ddc: IEP PMID:18457899; ISO from CTD PMID:25380136
- Depdc7: ISO from CTD PMID:25380136
- Dhrs3: ISO from CTD PMID:25380136
- Dhrs7: ISO from CTD PMID:25380136
- Dhtkd1: ISO from CTD PMID:25380136
- Dio1: ISO from CTD PMID:17072980
- Dipk2a (divergent protein kinase domain 2A): ISO from CTD PMID:25380136
- Dock10: ISO from CTD PMID:25380136
- Dock7: ISO from CTD PMID:25380136
- Dpp7: ISO from CTD PMID:25380136
- Dpys: ISO from CTD PMID:25380136
- Dram1: ISO from CTD PMID:25380136
- Dus1l (dihydrouridine synthase 1-like): ISO from CTD PMID:25380136
- Dusp16: ISO from CTD PMID:25380136
- Dusp6: ISO from CTD PMID:25380136
- Dysf: ISO from CTD PMID:25380136
- Ece1: IEP PMID:16170464
- Ect2: ISO from CTD PMID:25380136
- Edn1: ISO from CTD PMID:12609069
- Eeig2: ISO from CTD PMID:25380136
- Egf: ISO from CTD PMID:25380136
- Eif4e3: ISO from CTD PMID:25380136
- Elovl5: ISO from CTD PMID:25380136
- Emb: ISO from CTD PMID:25380136
- Emp1 (epithelial membrane protein 1): ISO from CTD PMID:25380136
- Enc1: ISO from CTD PMID:25380136
- Enpep: ISO from CTD PMID:25380136
- Enpp2: IEP PMID:17850827; ISO from CTD PMID:17072980 | treatment, IEP PMID:20957682
- Entpd2 (ectonucleoside triphosphate diphosphohydrolase 2): IEP PMID:15651265
- Epb41l2: ISO from CTD PMID:25380136
- Epcam: ISO from CTD PMID:25380136
- Erap1: ISO from CTD PMID:25380136
- Ern1: ISO from CTD PMID:30538632
- Extl1: ISO from CTD PMID:25380136
- Ezr: ISO from CTD PMID:25380136
- F2r: ISO from CTD PMID:25380136
- F5: treatment, IEP PMID:17431769
- Fabp2: ISO from CTD PMID:25380136
- Fabp7: ISO from CTD PMID:17072980
- Fahd1: ISO from CTD PMID:25380136
- Fam167b: ISO from CTD PMID:25380136
- Fam43a: ISO from CTD PMID:25380136
- Fam89a: ISO from CTD PMID:25380136
- Fas: IEP PMID:17105443; ISO from CTD PMID:30737368
- Fat1: ISO from CTD PMID:25380136
- Fbn1: ISO from CTD PMID:25380136
- Fbxo9: ISO from CTD PMID:25380136
- Fcer1g: ISO from CTD PMID:25380136
- Fcgr1a: ISO from CTD PMID:25380136
- Fcgr3a: ISO from CTD PMID:25380136
- Fcnb: ISO from CTD PMID:25380136
- Fgf2: ISO from CTD PMID:16116963
- Fgfr1: treatment, IMP PMID:21543745
- Fgg (fibrinogen gamma chain): IEP PMID:17054587
- Fgl2: ISO from CTD PMID:25380136
- Fgr: ISO from CTD PMID:25380136
- Fhl1: ISO from CTD PMID:25380136
- Fhl2: ISO from CTD PMID:25380136
- Fkbp1a: ISO from CTD PMID:25380136
- Fli1: ISO from CTD PMID:25380136
- Flna: ISO from CTD PMID:25380136
- Fmnl1: ISO from CTD PMID:25380136
- Fmnl2: ISO from CTD PMID:25380136
- Fmo1: ISO from CTD PMID:17072980
- Fn1: treatment, IEP PMID:19914391; IMP PMID:15980055
- Folr2 (folate receptor beta): ISO from CTD PMID:25380136
- Fos: ISO from CTD PMID:25380136
- Foxa2: ISO from CTD PMID:25380136
- Foxo1: IEP PMID:29323718
- Fry: ISO from CTD PMID:25380136
- Fstl1: ISO from CTD PMID:25380136
- Ftcd: ISO from CTD PMID:25380136
- Fxyd2: ISO from CTD PMID:25380136
- Fxyd5: ISO from CTD PMID:25380136
- Fxyd6 (FXYD domain-containing ion transport regulator 6): ISO from CTD PMID:25380136
- Fyn: ISO from CTD PMID:25380136
- Fzd8: ISO from CTD PMID:25380136
- G0s2 (G0/G1switch 2): ISO from CTD PMID:25380136
- G6pc1: ISO from CTD PMID:25380136
- Gab1: ISO PMID:25617348
- Galc: ISO from CTD PMID:25380136
- Gask1b: ISO from CTD PMID:25380136
- Gbp2: ISO from CTD PMID:25380136
- Gbp4: ISO from CTD PMID:25380136
- Gc: ISO from CTD PMID:25380136
- Gcat: ISO from CTD PMID:25380136
- Gchfr: ISO from CTD PMID:25380136
- Gck: ISO from CTD PMID:17072980
- Gcnt1: ISO from CTD PMID:25380136
- Get1: ISO from CTD PMID:25380136
- Gfap: IEP PMID:29323718
- Gfra1 (GDNF family receptor alpha 1): ISO from CTD PMID:25380136
- Ggh: ISO from CTD PMID:25380136
- Ggta1: ISO from CTD PMID:25380136
- Gh1: ISO from CTD PMID:15334695
- Ghr: IEP PMID:12679928; ISO from CTD PMID:17072980
- Gja1: ISO from CTD PMID:25380136
- Gja4: ISO from CTD PMID:25380136
- Gk: ISO from CTD PMID:25380136
- Glipr1: ISO from CTD PMID:25380136
- Gls: ISO from CTD PMID:25380136
- Gls2: ISO from CTD PMID:25380136
- Glt8d1: ISO from CTD PMID:25380136
- Gmfg: ISO from CTD PMID:25380136
- Gna14: ISO from CTD PMID:25380136
- Gnai2: ISO from CTD PMID:25380136
- Gngt2: ISO from CTD PMID:25380136
- Gnpda1: ISO from CTD PMID:25380136
- Got1: ISO from CTD PMID:17072980
- Gpam: ISO from CTD PMID:25380136
- Gpnmb: ISO from CTD PMID:25380136
- Gpr68: ISO from CTD PMID:25380136
- Gpt: ISO from CTD PMID:17072980 | treatment, IEP PMID:22706148
- Gpx8: ISO from CTD PMID:25380136
- Grk2 (G protein-coupled receptor kinase 2): IEP PMID:17256744
- Grn (granulin precursor): ISO from CTD PMID:25380136
- Gsn: IEP PMID:14574581; ISO from CTD PMID:25380136
- Gsta2: ISO from CTD PMID:17072980
- Gsta4 (glutathione S-transferase alpha 4): treatment, IDA PMID:23075396
- Gstm1: ISO from CTD PMID:15650968
- Gstp3: ISO from CTD PMID:25380136
- Gulp1: ISO from CTD PMID:25380136
- Gzma: ISO from CTD PMID:25380136
- Hagh: ISO from CTD PMID:25380136
- Hal: ISO from CTD PMID:25380136
- Hao1: ISO from CTD PMID:25380136
- Hao2: ISO from CTD PMID:17072980
- Hck: ISO from CTD PMID:25380136
- Hells: ISO from CTD PMID:25380136
- Hexim1: ISO from CTD PMID:25380136
- Hgf: ISO from CTD PMID:10677585
- Hip1: ISO from CTD PMID:25380136
- Hjv (hemojuvelin BMP co-receptor): ISO from CTD PMID:25380136
- Hmgcr: ISO from CTD PMID:25380136
- Hmgn5b: EXP from CTD PMID:25380136
- Hmox1: IDA PMID:19554654; ISO from CTD PMID:16025519
- Hopx: ISO from CTD PMID:25380136
- Hoxa3: ISO from CTD PMID:25380136
- Hp: IEP PMID:16968543; IEP PMID:21806828
- Hpcal1: ISO from CTD PMID:25380136
- Hpgds: ISO from CTD PMID:25380136
- Hpse (heparanase): ISO from CTD PMID:15095483
- Hsd17b2: ISO from CTD PMID:17072980
- Hsd17b6: ISO from CTD PMID:17072980
- Htr2b: IEP PMID:16936262
- Hykk: ISO from CTD PMID:25380136
- Icam2: ISO from CTD PMID:25380136
- Id2 (inhibitor of DNA binding 2): ISO from CTD PMID:17127702
- Id4: ISO from CTD PMID:25380136
- Ido1: ISO PMID:28465467 | severity, ISO PMID:28465467
- Idua: IEP PMID:6875476
- Ifi35: ISO from CTD PMID:25380136
- Ifitm1: ISO from CTD PMID:25380136
- Ifna1: ISO from CTD PMID:12898905
- Ifng (interferon gamma): ISO from CTD PMID:12389079; ISO PMID:28465467
- Ifngr1: ISO from CTD PMID:25380136
- Ifrd1: ISO from CTD PMID:25380136
- Igf1: IEP PMID:12800242; ISO from CTD PMID:15591519; ISO PMID:16434425 | treatment, IMP PMID:20198635
- Igf1r: IEP PMID:12800242
- Igf2bp3: ISO from CTD PMID:25380136
- Igf2r: ISO from CTD PMID:25380136
- Igfals: ISO from CTD PMID:25380136
- Igfbp1: ISO from CTD PMID:17072980
- Igfbp2 (insulin-like growth factor binding protein 2): ISO from CTD PMID:17072980
- Igfbp3: ISO from CTD PMID:25380136
- Igfbp7: ISO from CTD PMID:25380136 | treatment, IEP PMID:25691930
- Igsf6: ISO from CTD PMID:25380136
- Ikbkg: ISO from CTD PMID:30737368
- Il10: ISO from CTD PMID:12632514 | treatment, IDA PMID:23980370; IMP PMID:24993843
- Il17a: ISO PMID:28465467 | treatment, IEP PMID:30346985
- Il17f: treatment, IEP PMID:30346985
- Il17ra: treatment, IEP PMID:30346985
- Il17rc: treatment, IEP PMID:30346985
- Il18: ISO from CTD PMID:25380136
- Il18bp: ISO from CTD PMID:25380136
- Il1b: ISO from CTD PMID:16085334 | treatment, IEP PMID:24383550
- Il2: treatment, IEP PMID:30346985
- Il2rb: ISO from CTD PMID:25380136
- Il2rg: ISO from CTD PMID:25380136
- Il33: ISO from CTD PMID:25380136
- Il4: ISO PMID:28465467
- Il6: ISO PMID:28465467 | treatment, IEP PMID:24383550; IEP PMID:30346985
- Il7r (interleukin 7 receptor): ISO from CTD PMID:25380136
- Ilk: ISO from CTD PMID:16941698
- Inhbc: ISO from CTD PMID:25380136
- Inhbe: ISO from CTD PMID:17072980
- Inmt: ISO from CTD PMID:25380136
- Inpp5d: ISO from CTD PMID:25380136
- Inppl1: ISO from CTD PMID:25380136
- Ins2: ISO from CTD PMID:26806094
- Insig2: ISO from CTD PMID:25380136
- Iqgap1: ISO from CTD PMID:25380136
- Irf8: ISO from CTD PMID:25380136
- Isg20: ISO from CTD PMID:25380136
- Isyna1: ISO from CTD PMID:25380136
- Itga2b (integrin subunit alpha 2b): ISO from CTD PMID:25380136
- Itgal: ISO from CTD PMID:25380136
- Itgb1: ISO from CTD PMID:25380136
- Itgb2: ISO from CTD PMID:25380136
- Itgb3: ISO from CTD PMID:25380136
- Itgb6: IMP PMID:18538673; ISO from CTD PMID:18221819
- Ivd: ISO from CTD PMID:25380136
- Iyd: ISO from CTD PMID:25380136
- Jak2: IEP PMID:24619965; ISO from CTD PMID:25380136
- Jdp2: ISO from CTD PMID:25380136
- Kank1: ISO from CTD PMID:25380136
- Kcnj8: ISO from CTD PMID:25380136
- Kcnn4 (potassium calcium-activated channel subfamily N member 4): IEP PMID:27354175 | exacerbates, ISO PMID:27354175
